# early endosome (GO:0005769)

Organism: Caenorhabditis elegans
Source: WormEnrichr library GO Cellular Component GeneRIF Predicted zscore
Set type: genes predicted for the term from their co-expression with genes already linked to it

Genes (200):
sul-2, F20D6.8, sipa-1, T28D6.4, lev-10, ubc-17, jip-1, lfi-1, lgc-39, trp-2, cdka-1, nlp-14, pdfr-1, mec-1, frm-3, madd-4, F10E7.9, C03H5.6, qui-1, unc-36, spv-1, egl-19, sma-9, unc-44, gfrl-1,
tag-180, cab-1, fmil-1, grk-2, che-12, sad-1, pef-1, marc-5, F32B5.7, rbf-1, unc-64, dgk-3, K05F1.6, saeg-1, unc-16, frm-8, pde-3, arcp-1, inx-1, kin-29, T23F2.2, egl-10, unc-1, Y73F8A.5, unc-14,
seb-3, H01G02.3, rgs-6, cla-1, npr-2, C34F6.10, unc-10, aat-5, kin-1, H11E01.3, glb-24, kcnl-1, pll-1, nep-11, amt-3, gpa-7, rimb-1, gar-2, unc-31, dlk-1, lin-59, dop-5, wdfy-3, lim-9, aex-3,
syd-1, shl-1, unc-9, unc-41, cest-19, twk-2, rhgf-1, ida-1, unc-7, mgl-3, H10E21.5, max-1, unc-79, C29H12.6, unc-53, abts-3, pde-1, pde-4, jnk-1, DH11.5, nhr-1, nep-21, bug-1, mapk-15, klc-2,
lgc-56, rpy-1, slo-2, ccb-1, tax-6, bam-2, prhg-1, tom-1, ptl-1, mig-39, trk-1, kvs-3, F21D12.3, dop-2, hif-1, unc-73, cal-4, cfi-1, pitp-1, zfh-2, B0198.3, nrx-1, F54G2.1, mpz-1, unc-103,
pghm-1, kin-2, kcc-2, T28D6.5, gbb-2, scd-2, ncx-4, unc-18, dmsr-1, unc-80, tpa-1, M02E1.1, glc-3, cccp-1, daf-5, ilcr-1, ptp-3, cpna-5, nep-26, clip-1, Y54G2A.26, plc-1, che-3, W05H12.1, gpcp-1,
dgk-5, ckr-2, ZC581.9, nhr-88, dgk-1, pkc-1, eat-4, acy-1, unc-104, dmsr-8, gbb-1, jph-1, F28E10.1, ptp-1, dyn-1, mfsd-6, egl-2, T12A7.2, tmc-1, hda-4, T13H5.1, slo-1, F28C1.3, unc-13, lin-14,
klp-4, mgl-2, unc-2, tbc-8, C26D10.6, ZK265.7, Y64G10A.7, rpm-1, nrsn-1, egl-8, camt-1, VM106R.1, dep-1, glb-25, olrn-1, nssp-70, tyra-3, cha-1, M03C11.1, unc-43, clh-2, plx-2, exp-2, nca-2, unc-77
